Set: zfhx3
Organism: Homo sapiens
Source: Harmonizome dataset GeneRIF Biological Term Annotations
Set type: biological term
Association: gene-biological term associations from literature-supported statements describing functions of genes
Measurement: association by literature curation
zinc finger homeobox 3. This gene encodes a transcription factor with multiple homeodomains and zinc finger motifs, and regulates myogenic and neuronal differentiation. The encoded protein suppresses expression of the alpha-fetoprotein gene by binding to an AT-rich enhancer motif. The protein has also been shown to negatively regulate c-Myb, and transactivate the cell cycle inhibitor cyclin-dependent kinase inhibitor 1A (also known as p21CIP1). This gene is reported to function as a tumor suppressor in several cancers, and sequence variants of this gene are also associated with atrial fibrillation. Multiple transcript variants expressed from alternate promoters and encoding different isoforms have been found for this gene. [provided by RefSeq, Sep 2009] (NCBI Entrez Gene Database, 463)

Genes (3):
- PHACTR1 (phosphatase and actin regulator 1)
- ZFHX3 (zinc finger homeobox 3)
- PITX2 (paired like homeodomain 2)
